Organism: Homo sapiens
Source: miEAA, NPInter precursor

microRNAs (3):
hsa-mir-181c, hsa-mir-181d, hsa-mir-421

microRNA set: CEP76
